Organism: Homo sapiens
Source: HGNC gene groups

Members (9):
- ACTL6A (actin like 6A)
- ZNHIT1 (zinc finger HIT-type containing 1)
- RUVBL1 (RuvB like AAA ATPase 1)
- YEATS4 (YEATS domain containing 4)
- VPS72 (vacuolar protein sorting 72 homolog)
- RUVBL2 (RuvB like AAA ATPase 2)
- ACTR6 (actin related protein 6)
- SRCAP (Snf2 related CREBBP activator protein)
- DMAP1 (DNA methyltransferase 1 associated protein 1)

Gene group: SRCAP complex subunits
The SRCAP complex remodels chromatin by catalyzing the incorporation of H2AZ-H2B dimers into nucleosomes.   The SRCAP complex also plays a role in DSB resection and HR, hence contributing to cell survival upon exposure to DNA damage-inducing agents. References: PMID:26974126, PMID:26974124, PMID:25176633, PMID:23122415.
Identifier: HGNC group 1329
Parent terms: subgroup of ATP-dependent chromatin remodeling complexes
